Organism: Canis lupus familiaris
Source: Gene Ontology annotations
Aspect: biological process
Evidence codes: IEA electronic annotation

Genes annotated directly (3):
- DDX39A (DExD-box helicase 39A): involved in, IEA
- NUP153 (nucleoporin 153): involved in, IEA
- TPR (translocated promoter region, nuclear basket protein): involved in, IEA

GO term: negative regulation of RNA export from nucleus
Any process that stops, prevents, or reduces the frequency, rate or extent of the directed movement of RNA from the nucleus into the cytoplasm.
Identifier: GO:0046832
Synonyms: down regulation of RNA export from nucleus; down-regulation of RNA export from nucleus; downregulation of RNA export from nucleus; negative regulation of RNA export from cell nucleus; negative regulation of RNA export out of nucleus; negative regulation of RNA transport from nucleus to cytoplasm
Parent terms: is a negative regulation of nucleobase-containing compound transport; is a negative regulation of nucleocytoplasmic transport; is a regulation of RNA export from nucleus
Regulates: negatively regulates RNA export from nucleus
